PMC7426400-Data Sheet 1.docx-9-BACH1 BACH1
Homo sapiens, Enrichr library Rummagene transcription factors

Study: PMC7426400
Set type: gene sets mined from supplementary tables of open-access papers
Resource: https://rummagene.com/

Genes (10):
REST, CREBBP, SP2, STAT3, TEAD4, ELK1, NFIC, FOSL2, HDAC1, MAX
